Organism: Bos taurus
Source: Gene Ontology annotations
Aspect: cellular component
Evidence codes: IBA biological aspect of ancestor; IEA electronic annotation

Genes annotated directly (3):
- TAF1B: part of, IBA
- TAF1C: part of, IEA
- TAF1D: part of, IEA

GO term: RNA polymerase transcription factor SL1 complex
A RNA polymerase I-specific transcription factor complex that contains the TATA-box-binding protein (TBP) and at least three TBP-associated factors including proteins known in mammals as TAFI110, TAFI63 and TAFI48.
Identifier: GO:0005668
Synonyms: selectivity factor SL1 complex; TIF-IB
Parent terms: is a RNA polymerase I transcription regulator complex
